DHFRL1
Homo sapiens, Enrichr library BioPlex 2017

Set type: proteins that physically interact with the named protein or belong to its complex
Resource: http://bioplex.hms.harvard.edu/

Genes (23):
- ADAM21 (ADAM metallopeptidase domain 21)
- ADAM33 (ADAM metallopeptidase domain 33)
- BRINP3 (BMP/retinoic acid inducible neural specific 3)
- CBLN4 (cerebellin 4 precursor)
- CD1B (CD1b molecule)
- GAA (alpha glucosidase)
- GML (glycosylphosphatidylinositol anchored molecule like)
- HTR3A (5-hydroxytryptamine receptor 3A)
- IDS (iduronate 2-sulfatase)
- LIPH (lipase H)
- MPPE1 (metallophosphoesterase 1)
- OLFM4 (olfactomedin 4)
- PCDH20 (protocadherin 20)
- PCDHA12 (protocadherin alpha 12)
- PLAUR (plasminogen activator, urokinase receptor)
- PLTP (phospholipid transfer protein)
- PTCH1 (patched 1)
- SERPINA6 (serpin family A member 6)
- SERPINA7 (serpin family A member 7)
- ST3GAL4 (ST3 beta-galactoside alpha-2,3-sialyltransferase 4)
- TCTN2 (tectonic family member 2)
- TMEM25 (transmembrane protein 25)
- TMPRSS11B (transmembrane serine protease 11B)
